GO term: positive regulation of mitotic sister chromatid segregation
Species: Macaca mulatta
Database: Gene Ontology annotations
Description: Any process that starts or increases the frequency, rate or extent of sister chromatid segregation during mitosis.
Identifier: GO:0062033
Parent terms: is a regulation of mitotic sister chromatid segregation; is a positive regulation of chromosome segregation; is a positive regulation of chromosome organization
Regulates: positively regulates mitotic sister chromatid segregation
Child terms with annotated genes: negative regulation of mitotic spindle assembly checkpoint signaling (4); positive regulation of mitotic spindle elongation (1)
Aspect: biological process
Evidence codes: IEA electronic annotation

Genes annotated directly (3):
- AURKB (aurora kinase B): involved in, IEA
- CDK1 (cyclin dependent kinase 1): involved in, IEA
- KAT5 (lysine acetyltransferase 5): involved in, IEA

Further genes annotated to more specific terms (5):
- MAD2L1BP (MAD2L1 binding protein)
- NUMA1 (nuclear mitotic apparatus protein 1)
- PRAP1 (proline rich acidic protein 1)
- SKA1 (spindle and kinetochore associated complex subunit 1)
- SKA3 (spindle and kinetochore associated complex subunit 3)
